Organism: Aspergillus nidulans FGSC A4
Source: Gene Ontology annotations
Aspect: biological process
Evidence codes: IBA biological aspect of ancestor

Genes annotated directly (1):
- ANIA_06638 (protein dmtA): involved in, IBA

GO term: negative regulation of gene expression via chromosomal CpG island methylation
An epigenetic gene regulation mechanism that negatively regulates gene expression by methylation of cytosine residues in chromosomal CpG islands. CpG islands are genomic regions that contain a high frequency of the CG dinucleotide associated with the transcription start site of genes.
Identifier: GO:0044027
Synonyms: DNA hypermethylation of CpG island; epigenetic regulation of gene expression via CpG island hypermethylation; hypermethylation of CpG island; negative regulation of gene expression via chromosomal CpG dinucleotide methylation; negative regulation of gene expression via chromosomal DNA cytosine methylation; negative regulation of gene expression via CpG island hypermethylation
Parent terms: is a negative regulation of gene expression, epigenetic
